benign neoplasm
Rattus norvegicus, Rat Genome Database disease ontology annotations

A disease of cellular proliferation that results in abnormal growths in the body which lack the ability to metastasize.

Identifier: DOID:0060072
Synonyms: benign neoplasms
Parent terms: is a disease of cellular proliferation
Child terms with annotated genes: cell type benign neoplasm (11776); organ system benign neoplasm (2841); hamartoma (36)
Further genes annotated only to more specific terms: 12079
Evidence codes: ISO sequence orthology

Genes annotated directly (1):
- Sult1a1 (sulfotransferase family 1A member 1): ISO PMID:16402077
